Organism: Homo sapiens
Source: GenCC gene-disease validity submissions

Genes (1):
- DMD (dystrophin): definitive (x-linked, Myriad Women's Health)

Disease: Duchenne and Becker muscular dystrophy
Identifier: MONDO:0016899
